Organism: Mus musculus
Source: miEAA, miRTarBase mature

microRNAs (2):
- mmu-miR-30e-5p
- mmu-miR-34b-5p

microRNA set: Sec61a2
